Organism: Drosophila melanogaster
Source: Gene Ontology annotations
Aspect: biological process
Evidence codes: IMP mutant phenotype

Genes annotated directly (1):
- Sirt1 (Sirtuin 1): involved in, IMP PMID:27170122

Further genes annotated to more specific terms (1):
- tank (tank)

GO term: regulation of response to ethanol
Any process that modulates the frequency, rate or extent of response to ethanol.
Identifier: GO:1901416
Parent terms: is a regulation of response to alcohol
Regulates: regulates response to ethanol
Child terms with annotated genes: positive regulation of response to ethanol (1)
